Organism: Mus musculus
Source: miEAA, GO Annotations indirect mature

microRNAs (1):
- mmu-miR-181a-5p

microRNA set: pre-mRNA 5'-splice site binding (GO:0030627)
